TBX15 (T-box transcription factor 15)
Homo sapiens, ChEA3 tissue library, urinary

Content: genes co-expressed with the factor in samples of this tissue

Co-expressed genes (300):
SHOX2, ADAMTS3, KCNH1, TMEM178B, CHRDL1, TGFB2, PLCB4, CNTNAP1, LOXL2, FOXE1, SLN, DCAF12L1, OR12D1, GFRA1, L1CAM, AK5, DRC10, TLL2, HKDC1, LRRN4, BTN2A2, FN1, DCAF12L2, GREM1, GPR45,
TNFSF9, OR12D2, UGCG, LRP12, MICB, OR5V1, ITGA3, AMIGO2, P4HA2, ADAMTS12, HAPLN1, GDF5, RP11-336N8.4, KCNS3, DKK3, SIRPA, GSDME, SBK2, MMP24, MICAL2, OR7E149P, ISM1, KCTD4, TNIK, MATN3,
BCHE, HHAT, OGFRL1, ADAMTS14, IGFN1, ITGB3, TEX19, RP11-100G15.7, SPEG, NXN, SLC43A3, PLEKHG4, SSC5D, FHL2, SPANXN1, SPANXN3, WFDC3, NPC1, DCBLD2, SYCP2, PFKFB4, OTUB2, UCN2, HCG4B, ADGRB2,
KRTAP2-3, ARHGAP40, LAMP2, SPANXN4, OR3A2, GS1-393G12.13, OR1R1, ELFN2, KCND1, PTGFRN, LONRF2P1, STAG3, ILDR2, PVR, MYBL1, NFKBIZ, ZDHHC7, CTSZ, AMPD2, AC006987.5, PLK2, MDGA2, CD40, IKBIP, PRSS53,
GPR156, C6orf58, DUSP10, CYRIA, IL23A, NEK6, P4HB, RP11-153F5.3, LAYN, RUNX2, SAA1, LRRC20, CNIH3, HEG1, ARB2BP, ARSI, TMEM44, IRX4, DOK1, SURF6P1, TPRA1, ACTN1, MAPK11, RP11-467D10.2, AMZ1,
MCU, OR7E140P, NDST1, P3H2, CEP250, VCL, GLIPR1, MAMDC2, BMP1, HS3ST3A1, ADRB2, HLA-K, FADS3, C3, C10orf55, ARL4C, ALPK2, MYH9, PTPRJ, USB1, CLDN1, SLCO4A1, TP53BP2, STK32B, NNMT,
OR12D3, OR2H4P, PDIA5, TPCN1, XKR7, SAA2, FBN1, RP3-403A15.5, STAC, IGDCC4, TRBV7-3, CALU, ASPHD1, MTCL3, CDCP1, CD274, CSF2, CLEC4E, EPHB1, QPCTL, ACTG1P13, CXCL6, IL4I1, PIK3CD, AGRN,
GLRB, HLA-H, SEZ6L2, DGKI, EPDR1, MFGE8, CPD, ARFGAP1, PCSK9, TDRD9, WFDC10B, KDELR3, PDIA4, RBCK1, NRG1, SH2D5, TTLL6, SOAT1, TRIM55, PPP4R1L, RAD21L1, PISD, GALNT10, KRT79, CFAP58,
UNC13A, AC090945.1, MMP14, EPHB2, WBP1LP5, EDIL3, PDIA6, CYCSP24, CASK, P3H3, CLDN12, TRIP10, NCEH1, RXFP3, LAMC1, CPNE7, HM13, MRC2, ICAM5, LFNG, ATP10A, GPR143, GALNT14, MMD, LIF,
PDGFC, MXRA7, GBE1, EBI3, FHDC1, CTD-2258A20.3, SIGLEC15, COL8A1, HAVCR1, IGF2R, SLC22A15, CDH13, ENO2, SMOX, SMC1B, NEFH, SLC16A3, PFKP, CCN1, COL11A1, GMPPA, SEMA3A, CALR, P4HA1, TCAM1P,
OSMR, CKLF, KRTAP1-1, LL0XNC01-116E7.1, SLC7A14, TRPC4AP, DLG1, MYO1E, LRRC8E, RP11-57B24.1, PGAM1P1, FHOD1, ANGPTL4, TMEM39A, PTGES3L-AARSD1, MS4A12, KIRREL1, PLPP4, ACTG1P4, MEIOB, MLH1, SLC22A31, TNFRSF10B, SYNC, PAGE3,
DHCR24, NECTIN3, OR2S2, UCHL1, KCNMA1, EDEM2, PNPLA3, EMC1, RP11-483E23.4, PPFIA4, NRP2, BBC3, DEGS1, COL4A2, NTNG1, SAMD4A, OR2G1P, BDNF, MICAL3, INHBE, EVA1A, FUCA1, SCARF1, SNAPC1, OR3A1
